# galactokinase activity

Organism: Homo sapiens
Source: Gene Ontology annotations
Aspect: molecular function
Evidence codes: EXP inferred from experiment; IBA biological aspect of ancestor; IDA direct assay; IEA electronic annotation; TAS traceable author statement

Catalysis of the reaction: D-galactose + ATP = alpha-D-galactose 1-phosphate + ADP + 2 H+.

Genes annotated directly (2):
- GALK1 (galactokinase 1): enables, IDA PMID:12694189; EXP PMID:7542884; IDA PMID:7542884; TAS; 2 more
- GALK2 (galactokinase 2): enables, IDA PMID:7542884; TAS PMID:8798585; IEA; IBA

Identifier: GO:0004335
Parent terms: is a phosphotransferase activity, alcohol group as acceptor; is a carbohydrate kinase activity
